Organism: Mus musculus
Source: Alliance of Genome Resources disease annotations
Evidence codes: IEA electronic annotation

Associated genes (1):
- Dnmt1 (DNA methyltransferase 1): implicated via orthology, IEA based on DNMT1 (Hsa)

Disease: autosomal dominant cerebellar ataxia, deafness and narcolepsy
An autosomal dominant cerebellar ataxia that is characterized by ataxia, sensorineal deafness, narcolepsy with cataplexy, and dementia, has material basis in mutation in the DNMT1 gene.
Identifier: DOID:0050968
Synonyms: ADCADN; cerebellar ataxia, deafness, and narcolepsy
Parent terms: is a sensorineural hearing loss; is a autosomal dominant cerebellar ataxia; is a narcolepsy
